Organism: Caenorhabditis elegans
Source: WormEnrichr library GO Molecular Function AutoRIF Predicted zscore
Set type: genes predicted for the term from their co-expression with genes already linked to it

Genes (200):
snt-4 unc-41 syd-1 T12A7.2 rga-6 W05H12.1 eat-4 nrx-1 sad-1 H10E21.5 qui-1 F54G2.1 zag-1 T28D6.4 fmil-1 F28E10.1 dop-5 glc-3 twk-2 pde-1 max-1 dop-1 unc-80 clip-1 marc-5
unc-104 mig-39 glr-5 kcnl-1 dmsr-1 sipa-1 acy-2 grk-2 cmk-1 cla-1 tag-180 pll-1 nssp-70 K09F5.6 nep-11 nep-26 tyra-3 aex-3 tax-6 F19C6.3 F21D12.3 kin-1 unc-1 K05F1.6 cah-6
unc-31 trp-2 cdka-1 F32B5.7 slo-1 unc-73 frm-8 nhr-1 pde-4 R10F2.5 F54C9.7 lev-10 C03H5.6 npr-7 rhgf-1 rbf-1 mec-1 tpa-1 unc-14 rgs-6 seb-3 srsy-2 cfi-1 glb-24 daf-5
npr-3 nlr-1 zfp-1 dgk-5 lge-1 gpa-7 ubc-21 C26D10.6 unc-2 ptl-1 zfh-2 ncx-4 ctbp-1 lgc-46 nep-21 egl-8 H01G02.3 ida-1 jnk-1 rimb-1 F54E4.3 nrsn-1 dyn-1 lin-14 ZK265.7
tbc-16 npr-16 unc-9 unc-25 nca-2 mpz-1 DH11.5 ZC581.9 jip-1 pitp-1 jph-1 lgc-56 trk-1 abts-3 amt-3 M03C11.1 T28D6.5 pghm-1 mgl-3 C29H12.6 daf-37 unc-13 lgc-39 cab-1 unc-10
gar-1 shl-1 dop-2 tbc-8 ssr-2 dgk-1 unc-7 ceh-24 clh-2 F10E7.9 pdfr-1 exp-2 Y47A7.2 gpcp-1 cpna-5 mfsd-6 pkc-1 rab-3 gar-2 glb-25 cho-1 tba-5 madd-4 dmsr-8 plx-2
VM106R.1 cal-4 cha-1 rpy-1 snt-3 frm-3 twk-17 unc-64 unc-17 unc-18 lad-2 egl-10 gbb-2 egl-19 ckr-2 npr-2 mapk-15 cest-19 sul-2 pde-3 arrd-6 ilcr-1 tom-1 kvs-3 unc-36
egl-2 egl-21 unc-103 unc-16 twk-39 gbb-1 Y73F8A.5 arcp-1 ubc-17 unc-77 olrn-1 drn-1 Y64G10A.7 dgk-3 flp-1 camt-1 bug-1 ptp-3 hif-1 Y54G2A.26 plc-1 unc-79 ccb-1 prhg-1 inx-1

Gene set: glutamate receptor binding (GO:0035254)
